GO term: U7 snRNP
Species: Canis lupus familiaris
Database: Gene Ontology annotations
Description: A ribonucleoprotein complex that contains the U7 snRNA and is required for the 3'-end processing of replication-dependent histone pre-mRNAs.
Identifier: GO:0005683
Synonyms: snRNP U7
Parent terms: is a small nuclear ribonucleoprotein complex
Aspect: cellular component
Evidence codes: IBA biological aspect of ancestor; IEA electronic annotation

Genes annotated directly (3):
- LSM10 (LSM10, U7 small nuclear RNA associated): part of, IEA
- LSM11 (LSM11, U7 small nuclear RNA associated): part of, IBA; IEA
- SNRPB (small nuclear ribonucleoprotein polypeptides B and B1): part of, IEA
